# CROCCP2

Organism: Homo sapiens
Source: miEAA, NPInter mature

microRNAs (62):
hsa-miR-106a-3p, hsa-miR-106b-3p, hsa-miR-125a-3p, hsa-miR-125b-5p, hsa-miR-130a-3p, hsa-miR-130b-3p, hsa-miR-136-3p, hsa-miR-149-3p, hsa-miR-185-3p, hsa-miR-205-5p, hsa-miR-20b-3p, hsa-miR-212-5p, hsa-miR-22-3p, hsa-miR-25-3p, hsa-miR-301a-3p, hsa-miR-301b-3p, hsa-miR-302a-3p, hsa-miR-302b-3p, hsa-miR-302d-3p, hsa-miR-302e, hsa-miR-3064-3p, hsa-miR-31-5p, hsa-miR-3184-3p, hsa-miR-335-3p, hsa-miR-363-5p,
hsa-miR-3666, hsa-miR-367-3p, hsa-miR-370-3p, hsa-miR-372-3p, hsa-miR-373-3p, hsa-miR-378a-5p, hsa-miR-378b, hsa-miR-378c, hsa-miR-378d, hsa-miR-378e, hsa-miR-378f, hsa-miR-378h, hsa-miR-378i, hsa-miR-422a, hsa-miR-423-5p, hsa-miR-4295, hsa-miR-4306, hsa-miR-4319, hsa-miR-454-3p, hsa-miR-4644, hsa-miR-503-3p, hsa-miR-519d-3p, hsa-miR-520a-5p, hsa-miR-520b-3p, hsa-miR-520c-3p,
hsa-miR-520d-5p, hsa-miR-520e-3p, hsa-miR-526b-3p, hsa-miR-532-3p, hsa-miR-6504-3p, hsa-miR-665, hsa-miR-670-5p, hsa-miR-6893-3p, hsa-miR-744-3p, hsa-miR-92a-1-5p, hsa-miR-92b-3p, hsa-miR-93-3p
